microRNA set: P3H2
Species: Homo sapiens
Database: miEAA, miRTarBase mature

microRNAs (32):
hsa-miR-1275, hsa-miR-147a, hsa-miR-203b-3p, hsa-miR-3689d, hsa-miR-4260, hsa-miR-4455, hsa-miR-450a-2-3p, hsa-miR-4525, hsa-miR-4665-5p, hsa-miR-4723-5p, hsa-miR-5010-5p, hsa-miR-5197-3p, hsa-miR-5572, hsa-miR-5698, hsa-miR-570-3p, hsa-miR-574-5p, hsa-miR-625-5p, hsa-miR-627-5p, hsa-miR-6740-5p, hsa-miR-6751-5p, hsa-miR-6803-5p, hsa-miR-6818-5p, hsa-miR-6825-5p, hsa-miR-6851-5p, hsa-miR-6867-5p,
hsa-miR-6870-5p, hsa-miR-7106-5p, hsa-miR-7109-5p, hsa-miR-7111-5p, hsa-miR-765, hsa-miR-7854-3p, hsa-miR-891b
